Organism: Caenorhabditis elegans
Source: WormEnrichr library Coexpression Predicted GO Molecular Function 2018
Set type: genes predicted for the term from their co-expression with genes already linked to it

Genes (200):
aars-1, abce-1, alkb-8, apc-1, apc-17, atad-3, atl-1, C23G10.7, C27D9.1, cars-1, cdc-48.1, cdc-48.2, ced-3, cept-2, cgh-1, chl-1, chs-1, clh-5, clk-2, cmtr-1, cpb-1, cpb-3, cra-1, csr-1, cul-3,
cye-1, cyk-3, dhc-1, dis-3, disl-2, dkc-1, dna-2, dog-1, dro-1, drp-1, ears-1, eel-1, eelo-2, egl-45, ego-1, eif-2alpha, eif-3.B, eif-3.C, eif-3.D, elpc-1, emb-4, erfa-1, erfa-3, exo-3, F22G12.4,
F23H11.2, fars-1, fbf-2, fkb-6, gla-3, gld-1, gld-4, glh-1, glh-2, glp-1, gmps-1, gop-1, gsy-1, gtbp-1, him-1, him-3, hpo-29, hsp-1, hsp-6, hsp-90, iars-1, iars-2, ife-3, ima-2, imb-3,
K04C2.2, K12D12.5, kca-1, kdin-1, klp-19, larp-1, lars-1, let-716, lin-41, lpd-6, luc-7L3, map-2, marc-6, met-2, mppb-1, mre-11, mrp-4, mrp-7, msh-2, msh-5, msh-6, mut-7, nfx-1, nmy-2, npp-10,
npp-14, npp-7, npp-9, nprt-1, nsun-2, nte-1, nuo-5, obr-4, ocrl-1, par-4, parg-1, parp-1, perm-1, phka-1, pifk-1A, pms-2, pod-1, pold-1, pole-1, polq-1, ppfr-4, pph-5, ppw-1, prde-1, prg-1,
psme-4, ptc-1, puf-3, puf-8, qars-1, qns-1, R06F6.8, rde-1, rga-3, rga-4, rme-2, rnp-8, rpl-13, rpn-1, rpn-2, rpoa-2, rps-3, rpt-6, rrf-3, rskn-1, rtel-1, sart-3, scc-3, sdha-2, sec-23,
sep-1, skih-2, smgl-2, sqv-1, sqv-2, sqv-4, sti-1, such-1, T04A8.7, T05H10.1, taf-6.2, tars-1, tat-3, tbcd-1, tcc-1, tcer-1, thum-1, tim-1, toe-1, tsn-1, tufm-2, uba-1, uba-2, ubr-1, vars-1,
vbh-1, vha-7, vps-16, vps-35, vps-54, W06E11.1, wago-1, wars-1, wee-1.3, wrn-1, xpb-1, xpd-1, xpf-1, xpo-3, xrn-2, Y119D3B.14, Y48C3A.20, Y53C12B.1, Y54E10A.11, Y54E2A.4, Y57A10A.31, zfr-1, znfx-1, zyg-8, zyg-9

Gene set: annealing activity (GO:0097617)
